interleukin-23 receptor complex
Macaca mulatta, Gene Ontology annotations

A protein complex that binds interleukin-23 and that consists of, at a minimum, a dimeric interleukin and its two receptor subunits as well as optional additional kinase subunits.

Identifier: GO:0072536
Synonyms: IL-23 receptor complex
Parent terms: is a plasma membrane signaling receptor complex
Aspect: cellular component
Evidence codes: IBA biological aspect of ancestor; IEA electronic annotation

Genes annotated directly (2):
- IL23R (interleukin 23 receptor): part of, IBA; IEA
- IL12RB1 (interleukin 12 receptor subunit beta 1): part of, IEA
